# MAP3K5 (mitogen-activated protein kinase kinase kinase 5)

Organism: Homo sapiens
Source: KEA3, Cheng.KSIN library
Content: kinase-substrate interactions compiled by Cheng and colleagues

Substrates (9):
MAP2K4 MAP2K3 MAP2K6 DAXX MAPK14 MAPK8 CDKN1A PDPK1 STRAP
